# POU1F1 (POU class 1 homeobox 1)

Organism: Homo sapiens
Source: TFLink, small-scale evidence

Targets (13):
- REN (renin): inferred by curator [TRRUST]; PMID 8914017, 29087512
- POU1F1 (POU class 1 homeobox 1): inferred by curator [TRRUST]; PMID 22199144, 29087512
- GH1 (growth hormone 1): inferred by curator [TRRUST]; PMID 7608249, 16061841, 9207961, 7529501, 11874696, 11081207 and 4 more
- INSM1 (INSM transcriptional repressor 1): inferred by curator [TRRUST]; PMID 29087512, 8188699
- GHR (growth hormone receptor): inferred by curator [TRRUST]; PMID 29087512, 7529501
- KCTD11 (potassium channel tetramerization domain containing 11): inferred by curator [TRRUST]; PMID 8914017, 29087512
- GH2 (growth hormone 2): inferred by curator [TRRUST]; PMID 7608249, 29087512
- CGA (glycoprotein hormones, alpha polypeptide): inferred by curator [TRRUST]; PMID 11081207, 29087512
- PRL (prolactin): inferred by curator [ORegAnno, PAZAR, TRRUST]; PMID 9207961, 16879162, 7529501, 11874696, 26578589, 11081207 and 7 more
- BDKRB1 (bradykinin receptor B1): inferred by curator [TRRUST]; PMID 29087512, 10842322
- VDR (vitamin D receptor): inferred by curator [TRRUST]; PMID 29087512, 17456792
- TSHB (thyroid stimulating hormone subunit beta): inferred by curator [TRRUST]; PMID 16901973, 9207961, 7529501, 9167960, 12655183, 29087512
- PBX1 (PBX homeobox 1): inferred by curator [TRRUST]; PMID 9207961, 16879162, 7529501, 11874696, 11081207, 29087512 and 5 more
